auditory behavior
Homo sapiens, Harmonizome dataset GO Biological Process Annotations 2023

The behavior of an organism in response to a sound. (Gene Ontology, GO_0031223)

Link: http://amigo.geneontology.org/amigo/term/GO_0031223
Set type: biological process
Association: gene-biological process associations from curated gene annotations
Measurement: association by literature curation

Genes (9):
TIFAB, STRA6, NRXN2, DCANP1, NRXN1, HTT, NEUROG1, SHANK3, CNTNAP2
